Organism: Homo sapiens
Source: Gene Ontology annotations (part 3 of 12)
Aspect: cellular component
Further genes annotated only to more specific terms: 1052
Evidence codes: EXP inferred from experiment; HDA high-throughput direct assay; IBA biological aspect of ancestor; IC inferred by curator; IDA direct assay; IEA electronic annotation; IGI genetic interaction; IMP mutant phenotype; IPI physical interaction; ISO sequence orthology; ISS sequence or structural similarity; NAS non-traceable author statement; TAS traceable author statement

Genes annotated directly, continued:
- CSRNP3: is active in, IBA | located in, IEA; ISS PMID:17726538
- ACTRT1: is active in, IBA | located in, IDA PMID:28869610; IEA
- DDX11: colocalizes with, IDA PMID:17189189 | is active in, IBA | located in, EXP PMID:17105772; IEA
- RABL6 (RAB, member RAS oncogene family like 6): is active in, IBA | located in, IDA PMID:17962191; IEA
- ZHX3: is active in, IBA; IEA | located in, IDA PMID:12659632; IEA
- PUS10: is active in, IBA | located in, EXP PMID:28981101; IDA PMID:30530625; IDA PMID:31819270; EXP PMID:33023933; 1 more
- ARG1: located in, HDA (part of sperm) PMID:21630459
- PRDX5: located in, IDA PMID:10095767; IDA (part of thyroid follicular cell) PMID:15785239
- SRARP: is active in, IBA | located in, IDA PMID:22341523
- RNF25: is active in, IBA | located in, IDA PMID:12748188
- AZIN2: located in, IDA PMID:19718454; IDA PMID:19832840; IEA
- ABI2: located in, EXP PMID:7590236; IEA
- CHCHD3: located in, EXP PMID:22567091; IEA
- CRYGC: located in, IDA PMID:16303126
- CMAHP: located in, IDA PMID:19890979
- TRIM27: located in, IDA PMID:17156811; IEA
- CDT1: is active in, IBA | located in, IDA PMID:11125146; NAS PMID:19906994; IDA PMID:24217620; IDA PMID:26842564; 1 more
- TFE3: is active in, IDA PMID:24448649; IDA PMID:36608670; IBA | located in, IMP PMID:21209915; IDA PMID:22692423; EXP PMID:30733432; EXP PMID:37079666; 1 more
- BRI3: located in, EXP PMID:30983867; IEA
- ZNF146: is active in, IBA | located in, TAS PMID:8665923; IEA
- CCNL1: is active in, IBA | located in, IDA PMID:17494991
- MED1: located in, IDA PMID:10235267; IDA PMID:16314496; IDA (part of keratinocyte) PMID:17223341; IDA PMID:17827210; 3 more
- SMARCAD1: is active in, IBA | located in, EXP PMID:18675275; EXP PMID:21549307; EXP PMID:22960744; IEA
- RHNO1: is active in, IBA | located in, IDA PMID:20811708; IEA
- VGLL1: is active in, IBA | located in, NAS PMID:10518497; IEA
- CDCA7L: is active in, IBA | located in, IDA PMID:15994933; IEA
- SYNE2: part of, IDA PMID:12118075
- RUNX2: is active in, IBA | located in, IDA PMID:28505335; IDA PMID:28738062; IEA
- METTL16: is active in, IBA | located in, IDA PMID:27872311; IDA PMID:31940410; IEA
- NEK2: is active in, IBA | located in, IDA PMID:17626005; IEA
- FBXO24: is active in, IDA PMID:38735474 | located in, IEA
- H1-10: is active in, IBA | located in, EXP PMID:19710015; EXP PMID:25645921; EXP PMID:38530350; IEA
- ZMYND8: is active in, IBA | located in, EXP PMID:25593309; IDA PMID:27477906; IDA PMID:27732854; IDA PMID:28966017; 2 more
- GZMA: located in, TAS PMID:11909973; IEA
- ZBED2 (zinc finger BED-type containing 2): is active in, EXP PMID:32385160; IBA | located in, IC PMID:32385160; IEA
- TBR1: is active in, IBA | located in, IDA PMID:25232744; EXP PMID:30250039; IEA
- HMX1 (H6 family homeobox 1): is active in, IBA | located in, IC PMID:10206974; IEA
- HSPA5: is active in, IBA | located in, IMP PMID:11943137; HDA (part of sperm) PMID:21630459
- MYCBP: is active in, IBA | located in, IDA PMID:9797456; IEA
- PAX8: is active in, IBA | located in, IDA PMID:15961562; IDA PMID:21317881; IDA PMID:9388203; IEA
- GOT1: located in, HDA (part of sperm) PMID:21630459
- ID3: is active in, IBA | located in, IC PMID:14627819; IEA
- NSMF: is active in, IBA | located in, IDA PMID:20025934; IEA
- CTSG: located in, IDA PMID:11259672; HDA (part of sperm) PMID:21630459; IEA
- NIPBL: located in, IDA PMID:16802858; EXP PMID:28167679; EXP PMID:28914604; IEA
- GABPB2: is active in, IBA | located in, IDA PMID:9857059; IEA
- BABAM2: located in, IDA PMID:14636569; IDA PMID:15465831; IDA PMID:19261748; NAS PMID:20656689; 2 more
- PAN3: located in, EXP PMID:28559491; IEA
- BCOR: is active in, IBA | located in, IDA PMID:10898795; IDA PMID:25331958; IEA
- RBM22: located in, IDA; IDA PMID:11278427; IDA PMID:17045351; IDA PMID:21122810; 7 more
- SERPINB9: located in, IDA (part of cytotoxic T cell) PMID:11463822; IDA (part of mesothelial cell; part of endothelial cell) PMID:11485349
- SNIP1: is active in, IBA; IEA | located in, IDA PMID:18794151; IDA PMID:29360106; NAS PMID:31744343; IEA
- HEXIM1: located in, IDA PMID:12581153; EXP PMID:12832472; EXP PMID:12941847; EXP PMID:16362050; 3 more
- USP12: is active in, IBA | located in, IDA PMID:26811477; IDA PMID:30466959; NAS PMID:30466959; IEA
- MAU2: located in, IDA PMID:16682347; IDA PMID:16802858; EXP PMID:28167679; IEA
- MPC2: located in, HDA (part of sperm) PMID:21630459
- SP3: is active in, IBA | located in, IC PMID:12560508; IEA
- EBF3: is active in, IBA | located in, IDA PMID:28017373; IEA
- SFPQ: is active in, IBA | located in, IDA PMID:15790595
- KDM5A: is active in, IBA | located in, IDA PMID:18270511; TAS PMID:8414517; IEA
- TPRXL: is active in, IDA PMID:36074823 | located in, IEA
- SND1: is active in, IBA | located in, EXP PMID:12234934; EXP PMID:14508492; EXP PMID:17081065; TAS PMID:7651391; 1 more
- TAF12: located in, IDA PMID:11564863; EXP PMID:23332750; EXP PMID:9674425; IEA
- HUS1: located in, IDA PMID:10846170; EXP PMID:11077446; IEA
- ASCC3: is active in, IBA | located in, IDA PMID:12077347; TAS PMID:22055184; EXP PMID:29144457; IDA PMID:29997253; 1 more
- DHRS4: located in, EXP PMID:22227495; IDA PMID:22227495; IEA
- GZMB: located in, TAS PMID:11909973
- DCAF1: is active in, IBA | located in, IDA PMID:20178741; IEA
- ELANE: is active in, IDA PMID:20974816; IDA PMID:25066128 | located in, IEA
- PDXK: located in, HDA (part of sperm) PMID:21630459
- MYSM1: located in, IDA PMID:17707232; IEA
- SNRNP25: located in, IDA PMID:18559850; IEA
- H2BC26: is active in, IBA | located in, IDA PMID:16319397; HDA (part of sperm) PMID:21630459; IEA
- UBE2QL1: located in, IDA PMID:24000165; IEA
- RBM14: located in, IDA PMID:25385835; IEA
- MAP2K1: located in, EXP PMID:17101779; TAS PMID:19565474; IEA
- H2AC20: is active in, IBA | located in, IDA PMID:16319397; IDA PMID:16457589; HDA (part of sperm) PMID:21630459; IEA
- ZNF91: is active in, IBA | located in, IDA PMID:23665872; IEA
- MYCN: is active in, IBA | located in, IDA PMID:10597290; NAS PMID:10597290; TAS PMID:3796607; IEA
- DFFA: located in, IDA PMID:15572351
- METTL18: is active in, IBA | located in, IDA PMID:33693809; IEA
- FBL: located in, IDA PMID:22720776; IEA
- TSN: is active in, IBA | located in, EXP PMID:11801738; TAS PMID:7663511; IEA
- COMMD10: located in, EXP PMID:21778237; IEA
- CRCP: located in, EXP PMID:33335104; NAS PMID:33558764; IEA
- RARS1: located in, IDA PMID:10791971
- TERT: located in, IDA PMID:21829167; IDA PMID:24415760; IEA
- FOS: is active in, IBA | located in, IDA PMID:12370307; NAS PMID:20102225; IDA (part of CD8-positive, alpha-beta regulatory T cell) PMID:22387553; NAS PMID:23661758; 4 more
- AKR1C3: located in, IDA (part of basal cell of prostate epithelium; part of prostate stromal cell; part of glomerular capsule; part of glomerular mesangial cell; part of kidney proximal convoluted tubule epithelial cell) PMID:18574251
- COMMD6: located in, EXP PMID:21778237; IEA
- METTL6: located in, IDA PMID:34268557; IEA
- ZNF804A: is active in, IBA | located in, IDA (part of neural stem cell) PMID:27837918; IEA
- PPM1D: located in, IDA PMID:28343630; TAS PMID:9177166; IEA
- YY1AP1: located in, EXP PMID:14744866; IDA PMID:17541814; IDA PMID:27939641; IEA
- TENT4A: located in, IDA PMID:10066793; NAS PMID:21855801
- TJP3 (tight junction protein 3): located in, IDA PMID:18823282; EXP PMID:23608536; IEA
- ZEB2: is active in, IBA | located in, EXP PMID:16061479; IDA PMID:24769727; IEA
- TAF8: located in, EXP PMID:14580349; IDA PMID:15870280; EXP PMID:23332750; EXP PMID:35759269; 1 more
- UBE2L3: located in, IDA PMID:11278816; IDA PMID:17003263; IEA
- RPL5: located in, IDA PMID:9687515
- NFE2L2: is active in, IBA | located in, EXP PMID:11035812; IDA PMID:15601839; IDA PMID:18202225; IDA (part of neuron) PMID:18554677; 6 more
- CD2BP2 (CD2 cytoplasmic tail binding protein 2): located in, IDA PMID:15840814; IEA
- ADIG: is active in, IBA | located in, ISS PMID:15567149
- NHLRC1: is active in, IBA | located in, IDA PMID:17908927; IEA
- DNMT3A: is active in, IBA | located in, IDA PMID:12138111; NAS PMID:25383530; IDA PMID:25743254; IEA
- TMEM53: located in, HDA (part of sperm) PMID:21630459
- INTS13: is active in, IDA PMID:39032490 | located in, IDA PMID:23904267; NAS PMID:32647223; ISS; IEA
- DCANP1: located in, EXP PMID:20693543; IEA
- SPIN1: located in, IDA; EXP PMID:16098913; IDA PMID:29061846; IEA
- RBPMS2: located in, IDA PMID:24860013; IEA
- POLR2I (RNA polymerase II subunit I): located in, IDA PMID:30190595; IDA PMID:9852112
- KHDRBS3: is active in, IBA | located in, IMP PMID:10332027; IEA
- ING2: is active in, IBA | located in, IDA PMID:15243141; IDA PMID:18334480; IMP PMID:25578879; NAS PMID:28554894; 1 more
- RAD9A: located in, IDA PMID:12628935; IEA
- RING1: located in, IDA PMID:21282530; IDA PMID:9199346; IEA
- C8orf17: located in, IDA PMID:17143515
- PRC1 (protein regulator of cytokinesis 1): located in, IDA PMID:17409436; TAS PMID:9885575; IEA
- RPL10A: located in, HDA (part of sperm) PMID:21630459
- SMAD3: located in, IDA PMID:12446380; EXP PMID:15601644; EXP PMID:15799969; IDA PMID:16007207; 12 more
- KATNBL1: located in, IDA PMID:26929214; IEA
- EAPP: is active in, IBA | located in, IDA PMID:15716352; IEA
- ERCC6: located in, EXP PMID:26218421; IDA PMID:12560492; IDA PMID:17626041; IEA | is active in, IDA PMID:32355176; IBA
- HTRA2: located in, IDA PMID:10971580; IDA PMID:24798695
- MEN1: located in, IDA PMID:14508515; IDA PMID:15199122; IDA PMID:15640349; IDA PMID:17500065; 2 more
- STK36: located in, IDA PMID:10806483; IEA
- ZNF703: is active in, IBA | located in, IDA PMID:21328542; IDA PMID:21337521; IEA
- ARID4A: is active in, IBA | located in, IDA PMID:11283269; NAS PMID:28554894; TAS PMID:8414517; EXP PMID:8455946; 1 more
- SAXO6: located in, IDA PMID:26337392; IEA
- IKZF4: located in, TAS PMID:10978333; EXP PMID:12444977; IEA
- MIPOL1: located in, IDA PMID:19667180
- CASP3: is active in, IDA PMID:16374543 | located in, IDA (existence overlaps erythrocyte differentiation) PMID:17167422; IEA
- PTMA: is active in, IBA | located in, TAS PMID:10854063; IDA PMID:11897665; IDA PMID:8485135; IEA
- TLE4: is active in, IBA | located in, NAS PMID:1303260; HDA (part of sperm) PMID:21630459; IEA
- ARID4B: is active in, IBA | located in, NAS PMID:28554894; IEA
- PNN: located in, IDA PMID:18794151; NAS PMID:29934576
- HMGA1 (high mobility group AT-hook 1): is active in, IBA | located in, HDA PMID:16791210; IDA PMID:16901784; IEA
- RBM20 (RNA binding motif protein 20): is active in, IDA PMID:23886709; IDA PMID:30262925; IDA PMID:32840935; IDA PMID:33188278; 4 more | located in, IEA
- SAE1: located in, HDA PMID:16791210; IEA
- SNRNP200: located in, IDA PMID:22720776; EXP PMID:28502770; EXP PMID:28781166; IDA PMID:29301961; 7 more
- KRT10: located in, HDA (part of sperm) PMID:21630459
- ZPBP2 (zona pellucida binding protein 2): located in, HDA (part of sperm) PMID:21630459
- POU2AF3: located in, IDA PMID:35576971; IEA
- PANK2: is active in, IBA | located in, IDA PMID:23152917; IEA
- PAN2: located in, EXP PMID:16284618; IEA
- EIF3E: located in, IDA PMID:10504338; IEA
- LIMK1: is active in, IBA | located in, EXP PMID:21682918; IEA
- POLD2: located in, EXP PMID:22801543; TAS PMID:8530069; IEA
- CCN5: located in, IDA PMID:20531984; IEA
- TPX2: located in, EXP PMID:19208764; TAS PMID:9207457; IEA
- H3-3A: is active in, IBA | located in, HDA (part of sperm) PMID:21630459; IDA PMID:21636898; IMP PMID:34876591; IEA
- SEPTIN7: located in, IDA PMID:15485874
- ARGLU1: located in, EXP PMID:21454576; EXP PMID:30698747; IEA
- H2BC9: is active in, IBA | located in, IDA PMID:16319397; HDA (part of sperm) PMID:21630459; IEA
- TPRKB: is active in, IBA | located in, IDA PMID:12659830; EXP PMID:22912744; IDA PMID:28805828; IEA
- GTF2E1: located in, EXP PMID:1956398; IDA PMID:2251258; EXP PMID:7651391; IDA PMID:9841876; 1 more
- PLK3: is active in, IBA | located in, IDA PMID:19490146; IDA PMID:21098032; IEA
- PLAAT1: located in, IDA PMID:27623847; IEA
- ZNF746: is active in, IBA | located in, IC PMID:21376232; IEA
- RIT2: located in, EXP PMID:12934100; IDA PMID:16122393; ISS; IEA
- LSM7: located in, EXP PMID:10523320; IDA PMID:26912367; EXP PMID:28781166; NAS PMID:30975767; 1 more
- MKKS: is active in, IBA | located in, IDA PMID:28753627; IEA
- ZNF555: is active in, IBA | located in, IDA PMID:26184877; IEA
- ASH1L: located in, TAS PMID:10860993; IDA PMID:25593309; IEA
- ALKBH5: located in, IDA PMID:21264265
- GPR158: located in, EXP PMID:23451275; EXP PMID:30855200; IEA
- TEKT4 (tektin 4): located in, HDA (part of sperm) PMID:21630459
- C1QBP: located in, IDA PMID:15243141; EXP PMID:18676636; EXP PMID:9299613; IEA
- ZFP57 (ZFP57 zinc finger protein): is active in, IBA | located in, EXP PMID:30602440; IEA
- RAC1 (Rac family small GTPase 1): located in, IDA PMID:12551911; IEA
- ACTR3: located in, IDA PMID:16767080; IDA PMID:17220302; EXP PMID:29925947; IEA
- TNK2: located in, EXP PMID:14733946; IDA PMID:20333297; IEA
- RGS10: located in, IDA PMID:11443111; IEA | part of, IDA PMID:10791963
- SNRNP27: located in, NAS PMID:30975767; IEA
- TMEM38B: located in, HDA (part of sperm) PMID:21630459
- TOP1: located in, IDA PMID:11016921; HDA PMID:16791210; IDA PMID:9049244; IEA
- MAFG: is active in, IBA | located in, EXP PMID:11154691; NAS PMID:23661758; IEA
- RNMT: is active in, IBA | located in, EXP PMID:11114884; IDA PMID:30021884; TAS PMID:9705270; IDA PMID:9790902; 1 more
- TEX10: is active in, IBA | located in, IDA PMID:35355014
- NR4A1: is active in, IBA | located in, EXP PMID:15509776; EXP PMID:17761950; IDA PMID:18690216; EXP PMID:20438716; 5 more
- TEAD4: located in, IDA PMID:25796446; IEA
- SIN3A: located in, IDA PMID:22783022; NAS PMID:28554894; ISS; IEA
- BAG4: is active in, IBA | located in, IDA PMID:21712384
- RXRG: is active in, IBA | located in, EXP PMID:28167758; IEA
- SRPK1: is active in, IBA | located in, IDA PMID:11509566; TAS PMID:8208298; IEA
- MAFF: is active in, IBA | located in, NAS PMID:23661758; IEA
- ZKSCAN5: is active in, IBA | located in, NAS PMID:10585779; IEA
- HOXB7 (homeobox B7): is active in, IBA | located in, NAS PMID:1678287; IEA
- PCBP1: is active in, IBA | located in, EXP PMID:7607214; IEA
- STAMBP: located in, TAS PMID:10383417; EXP PMID:17261583; IEA
- ZNF711: is active in, IBA | located in, IDA PMID:20346720; IDA PMID:31691806; IEA
- TP53INP2: is active in, IBA | located in, IDA PMID:19056683; IDA PMID:22470510; IDA PMID:23728790; IEA
- SDR39U1: located in, HDA (part of sperm) PMID:21630459
- SAP30L: located in, NAS PMID:28554894
- POP5: located in, NAS PMID:30454648
- TUBB6: located in, HDA (part of sperm) PMID:21630459
- TSC2: located in, IDA PMID:17114346
- ZNF366: is active in, IBA | located in, EXP PMID:16393996; IDA PMID:17085477; IEA
- METTL23: is active in, IBA | located in, IDA PMID:24501276; IEA
- NAT10: located in, NAS PMID:11214970
- PLEKHA1: located in, EXP PMID:11802782; EXP PMID:12101241; IEA
- PSMB9 (proteasome 20S subunit beta 9): is active in, IBA | located in, NAS PMID:33019542; IEA
- THOC1: located in, IDA PMID:15358532; TAS PMID:7525595; IEA
- WDR5B: is active in, IBA | located in, IDA PMID:39056772; IEA
- KNL1: is active in, IBA | located in, IDA PMID:10980622; EXP PMID:19893618; EXP PMID:38459128; IEA
- WDR33: located in, IDA PMID:11162572; IEA
- CDC34: located in, NAS PMID:8248134; IEA
- ACTG1: located in, HDA (part of sperm) PMID:21630459
- MCRIP1: located in, IDA PMID:25728771; IDA PMID:26184334; IEA
- POU4F2: located in, IC PMID:21241485; EXP PMID:7691107; IDA PMID:7691107; ISS; 1 more
- EHMT1: is active in, IBA | located in, IC PMID:12004135; IDA PMID:19144645; IEA; ISS
- ACTN4 (actinin alpha 4): located in, IDA PMID:22351778; IDA (part of podocyte) PMID:25411248; IDA PMID:9508771; IEA
- PIN1 (peptidylprolyl cis/trans isomerase, NIMA-interacting 1): is active in, IBA | located in, EXP PMID:16476580; IDA (part of neuron) PMID:16697218; TAS PMID:16697218; IDA PMID:20179103; 4 more
- TRIM26: is active in, IDA PMID:25763818 | located in, EXP PMID:33419081; IEA
- NR5A1 (nuclear receptor subfamily 5 group A member 1): located in, IDA PMID:10567391; IDA PMID:10848616; IDA PMID:17664281; EXP PMID:27490115; 1 more
- CLSPN: located in, IDA PMID:12766152; IEA
- HSPB9 (heat shock protein family B (small) member 9): is active in, IBA | located in, IDA PMID:19464326; IEA
- RYK: located in, NAS (existence overlaps neurogenesis) PMID:20004982; ISS; IEA
- NFIL3: is active in, IBA | located in, NAS PMID:1655749; NAS PMID:23661758; TAS PMID:7565758; IEA
- HABP4: is active in, IBA | located in, EXP PMID:14699138; EXP PMID:16455055; IDA PMID:16879614; IDA PMID:19523114; 3 more
- MAGEA2: is active in, IBA | located in, IDA PMID:16847267; IEA
- ZFP36: located in, IDA PMID:10330172; IDA PMID:12198173; IDA PMID:14679154; EXP PMID:15014438; 2 more
- UBAP2L: is active in, IBA | located in, EXP PMID:35633597; IEA
- HAX1: located in, EXP PMID:23164465; IEA
- CNOT12: is active in, IBA | located in, IDA PMID:11854288; IEA
- WWOX: located in, EXP PMID:14695174; EXP PMID:15064722; EXP PMID:16219768; IDA PMID:19366691; 1 more
- MDFIC: is active in, IBA | located in, IDA PMID:10671520; IDA PMID:16260749; IEA
- MRFAP1: located in, EXP PMID:11500496; EXP PMID:12397079; IEA
- FOXF2 (forkhead box F2): is active in, IBA | located in, IDA PMID:29374064; IC PMID:8626802; IDA PMID:9722567; IDA PMID:9799607; 1 more
- SPHK2: located in, EXP PMID:12954646; EXP PMID:16103110; IDA PMID:16103110; IDA PMID:17635916; 4 more
- GTF2H5: located in, EXP PMID:15220921; IEA
- UPF3A: located in, NAS PMID:11163187; IEA
- CWC25: located in, IDA PMID:29301961; IEA
- H2AC4: is active in, IBA | located in, IDA PMID:16319397; IDA PMID:16457589; HDA (part of sperm) PMID:21630459; IEA
- WEE1: is active in, IDA PMID:8348613; IBA | located in, TAS PMID:8348613; IEA
- TEKT5: located in, HDA (part of sperm) PMID:21630459
- ZC3H12D: is active in, IBA | located in, IDA PMID:19531561; IEA
- RPL13AP3: located in, HDA (part of sperm) PMID:21630459
- RUVBL1: located in, IDA PMID:18026119; IDA PMID:9843967
- RABGAP1L: located in, IDA PMID:16923123
- XRN2: is active in, IBA | located in, TAS PMID:10409438; IEA
- INTS5: is active in, IDA PMID:39032490 | located in, IDA PMID:23904267; NAS PMID:32647223; IEA
- SARS1: located in, EXP PMID:22353712; IDA PMID:34570399; IDA PMID:36041817; IEA
- EHD2: located in, TAS PMID:10673336
- UBTF: is active in, IBA | located in, IDA PMID:22368283
- USP4: is active in, IBA | located in, EXP PMID:16316627; IDA PMID:16339847; IDA PMID:20595234; IEA
- BRD9: is active in, IBA | located in, IDA PMID:25593309; IEA
- TYK2: located in, IDA PMID:10502458
- PURB: is active in, ISS (part of cardiac muscle cell); IBA | located in, EXP PMID:1448097; IEA
- AIMP1: located in, EXP PMID:14500886; IEA
- ACADS: located in, HDA (part of sperm) PMID:21630459
- MAGI2: located in, IDA PMID:10760291
- RENO1: located in, IDA PMID:32969152
- PHF14: located in, EXP PMID:23688586; IDA PMID:23688586; IEA
- STIP1 (stress induced phosphoprotein 1): is active in, IEA | located in, TAS PMID:1569099; TAS PMID:16130169; ISS; IEA
- PRKD2: located in, IDA PMID:17077180; EXP PMID:17962809; IEA
- STK4: located in, IDA PMID:17932490; IDA PMID:21512132; IEA
- RASSF1 (Ras association domain family member 1): is active in, IBA | located in, IDA PMID:14743218; IDA PMID:18566590; IEA
- CREM: located in, TAS PMID:7916662; NAS PMID:8206879; IEA
- SUMO1P1: is active in, IBA | located in, IDA PMID:27211601; IEA
- CTNND1: is active in, IBA | located in, EXP PMID:11896187; IDA PMID:20123964; IEA
- TADA3: located in, IDA PMID:11564863; TAS PMID:9674425; IEA
- HRNR: located in, HDA (part of sperm) PMID:21630459
- H2AC18: is active in, IBA | located in, IDA PMID:16319397; IDA PMID:16457589; HDA (part of sperm) PMID:21630459; IEA
- SOX4 (SRY-box transcription factor 4): is active in, IBA | located in, IDA PMID:16631117; IDA PMID:17875931; IDA PMID:19234109; IEA
- TCF4 (transcription factor 4): located in, IDA PMID:1681116; IDA (part of embryonic stem cell) PMID:21828274; IEA
- EID3: is active in, IBA | located in, EXP PMID:15987788; IEA
- CATIP: located in, IDA PMID:24475127; IDA PMID:32503832; IEA
- SMARCD3 (SWI/SNF related BAF chromatin remodeling complex subunit D3): is active in, IBA | located in, IDA PMID:14701856; IDA PMID:17363140; IDA PMID:18816825; IEA
- KDM4E: is active in, IBA | located in, IDA PMID:21914792; IEA
- ARIH2 (ariadne RBR E3 ubiquitin protein ligase 2): located in, IDA PMID:16118314; IEA
- LMNB1: located in, IDA PMID:10791971; IEA
- TRIM41: located in, EXP PMID:29899090; EXP PMID:31979016; IEA
- RBM38: is active in, IBA | located in, IDA PMID:17050675; IEA
- OTUD4: located in, EXP PMID:25944111; IEA
- ISOC2: located in, IDA PMID:17658461; IEA
- KRT76: located in, HDA (part of sperm) PMID:21630459
- NDUFA13: located in, EXP PMID:12628925; IEA
- NOS1AP: located in, ISS (part of fetal cardiomyocyte) PMID:24665357
- GTF2E2: located in, IDA PMID:2251258; EXP PMID:7651391; IEA
- TEKT3: located in, HDA (part of sperm) PMID:21630459
- CHD8: is active in, IBA | located in, IDA PMID:18378692; IDA PMID:20453063; EXP PMID:36537238; IEA
- KRT4: located in, HDA (part of sperm) PMID:21630459
- RREB1: is active in, IBA | located in, TAS PMID:9305772
- GLI1: is active in, IDA PMID:10559945; IBA | located in, IDA PMID:10806483; IDA PMID:11238441; EXP PMID:19706761; IDA PMID:19706761; 3 more
- HELQ: is active in, IDA PMID:34937945; IBA | located in, EXP PMID:21398521; IEA
- SYCP2: located in, NAS PMID:10341103; IEA
- SMC1B: is active in, IBA | located in, NAS PMID:32409525; ISS; IEA
- TRPM6: located in, IDA PMID:28784805; IEA
- PRDM2: is active in, IBA | located in, IDA PMID:11544182; NAS PMID:7538672; NAS PMID:7590293; IEA
- PASK: is active in, IBA | located in, IDA PMID:17595531; IEA
- TFCP2L1: is active in, IBA | located in, EXP PMID:10644752; IEA
- AK9: is active in, IBA | located in, IDA PMID:23416111; IEA
- LUC7L3: located in, IDA PMID:12565863
- CLOCK: located in, IDA PMID:12738229; IDA PMID:14645221; EXP PMID:23160374; IDA PMID:23229515; 2 more
- CRISP1: located in, HDA (part of sperm) PMID:21630459
- RAMAC: located in, IDA PMID:22099306; IDA PMID:30021884; IEA
- HSPB6: is active in, IBA | located in, IDA PMID:19464326; IEA
- CDKN1A: is active in, IBA | located in, IDA PMID:11343236; EXP PMID:11463845; IDA PMID:23213251; IEA
- CDAN1: is active in, IBA | located in, IDA PMID:21364188; IDA PMID:22407294; IEA
- MTF2: is active in, IBA | located in, EXP PMID:31959557; NAS PMID:35800061; IDA (part of epithelial cell of proximal tubule) PMID:8619255; IEA
- NPM1: is active in, IDA (part of monocyte) PMID:38231884 | located in, IDA PMID:12080348; HDA (part of sperm) PMID:21630459; IDA PMID:22720776; IEA
- SLC25A19: located in, HDA (part of sperm) PMID:21630459
- PELP1: is active in, IBA | located in, EXP PMID:11481323; IDA PMID:27814492; IDA PMID:35355014; IEA
- NAT14: located in, NAS PMID:10873651
- ZDHHC20: located in, IDA PMID:41109928
- TMEM89: located in, HDA (part of sperm) PMID:21630459
- SS18: is active in, IBA | located in, TAS PMID:10072425; IEA
- ARHGAP19: located in, IDA PMID:24259668; IEA
- EIF2AK2: is active in, IBA | located in, EXP PMID:21029237; EXP PMID:21072047; IDA PMID:26705305; IEA
- RAI14: located in, EXP PMID:16729964; IEA
- RPS24: located in, HDA (part of sperm) PMID:21630459
- PTGIS: located in, IDA PMID:21035466; IEA
- URM1: is active in, IBA | located in, IDA PMID:22453920; IEA
- PHC2: is active in, IBA | located in, IDA PMID:21282530; IEA
- UBE2E1: is active in, IBA | located in, IDA PMID:18845142; IEA
- CDK2AP1: is active in, IBA | located in, IDA PMID:20523938; IDA PMID:28977666; IDA PMID:33283408; IDA (part of keratinocyte; part of mouth mucosa) PMID:9506968; 1 more
- ZNF521: is active in, IBA | located in, IDA PMID:12393497; IEA
- DYRK1A: is active in, IDA PMID:25620562; IBA | located in, IDA PMID:15694837; EXP PMID:20167603; IDA PMID:23415227; TAS PMID:9070862; 3 more
- EHD4: located in, TAS PMID:10673336
- PBX4: is active in, IBA | located in, IC PMID:11335119; IEA
- CENPO: located in, NAS PMID:36085283; IEA
- PWWP2A: is active in, IBA | located in, IDA PMID:28645917; IEA
- SRC: located in, EXP PMID:7853507; IEA
- NCAPG: is active in, IBA | located in, NAS PMID:10910072; IEA
- UBAP2: is active in, IBA | located in, EXP PMID:35633597; IEA
- RFC4: is active in, IBA | located in, NAS PMID:38669181; NAS PMID:38871854; IEA
- PSMB7: is active in, IDA PMID:34711951; IBA | located in, EXP PMID:12181345; HDA (part of sperm) PMID:21630459; NAS PMID:32134919; NAS PMID:35858375; 1 more
- CENPL: located in, NAS PMID:36085283; IEA
- SLFN11: located in, IDA; IDA PMID:22927417; EXP PMID:26658330; IDA PMID:29395061; 1 more
- RPS18: located in, HDA (part of sperm) PMID:21630459; IDA PMID:22720776
- CALB1: is active in, IBA | located in, IDA PMID:16928804; IEA
- NMI: is active in, IDA PMID:25088258 | located in, IDA PMID:10950963; IDA PMID:9781816; IEA
- SEPTIN12: located in, EXP PMID:25775403; IEA
- ATR: is active in, IBA | located in, EXP PMID:11114888; NAS PMID:11721054; EXP PMID:11865061; EXP PMID:12814551; 5 more
- METTL21C: located in, IDA PMID:23349634; IEA
- GBP4: located in, IDA PMID:17266443; IDA PMID:21151871; IEA
- MDM2 (MDM2 proto-oncogene): located in, IDA PMID:10360174; IMP PMID:15314173; IMP PMID:21726810; IDA PMID:29295817; 3 more
- DEFB106A: located in, IDA (part of epididymis secretory cell; part of hair follicle cell) PMID:24189797
- GLRX3: is active in, IBA | located in, NAS PMID:32910989
- RNF187: located in, IDA PMID:20852630; IEA
- LSM11 (LSM11, U7 small nuclear RNA associated): located in, IDA PMID:12975319; IEA
- PATZ1: located in, TAS PMID:10713105; IEA
- ZC3H13 (zinc finger CCCH-type containing 13): located in, NAS PMID:29507755
- YLPM1: is active in, IBA | located in, IDA PMID:17890166; IEA
- PHC1: is active in, IBA | located in, IDA PMID:21282530; TAS PMID:9121482; IEA
- THRAP3: located in, IDA PMID:10235267; IDA PMID:18794151; IDA PMID:20123736; IEA
- ZNF354C: is active in, IBA | located in, EXP PMID:15555547; IDA PMID:33154469; IEA
- BATF3: is active in, IBA | located in, TAS PMID:10878360; NAS PMID:20102225; NAS PMID:23661758; IEA
- AFG2B: is active in, IBA | located in, IPI PMID:38554706; ISS; IEA
- AFF4: located in, EXP PMID:12065898; IEA
- BNC2: is active in, IBA | located in, EXP PMID:15081112; IEA
- PTK2B: located in, IDA PMID:19880522; IEA
- FAAP100: located in, IMP PMID:40232843; IEA
- PSIP1: is active in, IBA | located in, IDA PMID:12796494; IEA
- CRYAA: is active in, IBA | located in, IDA PMID:19464326; IEA
- AFG2A: located in, IPI PMID:38554706
- CCAR2 (cell cycle and apoptosis regulator 2): located in, IDA; IDA PMID:15824730; IDA PMID:18445686; IDA PMID:20074560; 6 more
- BRD2: is active in, IBA | located in, EXP PMID:18406326; IDA PMID:25593309; IDA PMID:8595877; IEA
- NKRF: located in, IDA PMID:10562553
- SNX6: located in, EXP PMID:11591366; EXP PMID:20830743; IEA
- DDX39A: is active in, IDA PMID:32393512 | located in, IDA PMID:21859714; EXP PMID:33941617; EXP PMID:38225262; TAS PMID:7601445; 1 more
- DUSP2: is active in, IBA | located in, TAS PMID:8107850; IEA
- TRNT1: is active in, IDA PMID:27317422 | located in, IEA
- DDX23 (DEAD-box helicase 23): located in, IDA PMID:28076779; NAS PMID:30975767; TAS PMID:9409622; IEA
- DOK1: located in, IDA PMID:23822091; IEA
- TCERG1 (transcription elongation regulator 1): is active in, IBA | located in, TAS PMID:9315662; IEA
- UPF1: located in, EXP PMID:11163187; IDA PMID:18362360; IEA
- SKP1 (S-phase kinase associated protein 1): is active in, IC PMID:15145941; IBA | located in, IDA PMID:18929646; IDA PMID:21378169
- CIZ1: is active in, IBA | located in, TAS PMID:10529385; IDA PMID:23145069; IEA
- PQBP1: located in, TAS PMID:10198427; EXP PMID:10332029; EXP PMID:12062018; IEA
- CITED2: is active in, IBA | located in, IMP PMID:12586840; IDA PMID:22735262; IDA PMID:9434189; IDA PMID:9887100; 1 more
- ASCC1: is active in, IBA | located in, IDA PMID:12077347; IDA PMID:26924529; IDA PMID:29997253; IEA
- PCP4: located in, HDA PMID:16780588
- CIB1: is active in, IBA | located in, IDA PMID:11756406; IDA PMID:30068544; IEA
- CLK2: is active in, IBA | located in, IDA PMID:28289210; IDA PMID:9637771; IEA
- PRPF3: located in, EXP PMID:17932117; IDA PMID:20595234; IDA PMID:26912367; IDA PMID:28781166; 4 more
- ID4: is active in, IBA | located in, IC PMID:11136250; IEA
- INTS7: is active in, IDA PMID:29471365; IDA PMID:39032490 | located in, EXP PMID:21659603; IDA PMID:23904267; NAS PMID:32647223; IEA
- NOC2L: located in, IDA; IDA PMID:16322561; IDA PMID:20959462
- AARS1: is active in, IDA PMID:38512451 | located in, IEA
- SEPHS1: located in, EXP PMID:40608935; IEA
- MAEA: is active in, IBA | located in, IDA PMID:17467196; IDA PMID:29911972
- NT5C: located in, IDA PMID:10681516
- TBX3: is active in, IBA | located in, IDA PMID:11689487; IEA
- XRRA1: is active in, IBA | located in, IDA PMID:12908878; IEA
- CTNNBIP1: is active in, IBA | located in, IDA PMID:18287330; IDA PMID:19569129; IEA
- TOB2: is active in, IBA | located in, TAS PMID:10602502
- SUPT16H: located in, IDA PMID:9489704; IEA
- PPP1R7: located in, HDA (part of sperm) PMID:21630459; TAS PMID:7498485; IEA
- MXI1: is active in, IBA | located in, TAS PMID:8425219; IEA
- ZMYND11: is active in, IBA | located in, EXP PMID:16565076; EXP PMID:19766626; IDA PMID:24675531; IDA PMID:25593309; 1 more

GO term: nucleus
A membrane-bounded organelle of eukaryotic cells in which chromosomes are housed and replicated. In most cells, the nucleus contains all of the cell's chromosomes except the organellar chromosomes, and is the site of RNA synthesis and processing. In some species, or in specialized cell types, RNA metabolism or DNA replication may be absent.
Identifier: GO:0005634
Synonyms: cell nucleus
Parent terms: is a intracellular membrane-bounded organelle
Child terms with annotated genes: nuclear envelope (464); nuclear microtubule (1); nuclear lumen (4327); nuclear inclusion body (12); germ cell nucleus (33); megasporocyte nucleus (2); pronucleus (16); nuclear protein-containing complex (1490)
